First degree atrioventricular block
Homo sapiens, Human Phenotype Ontology gene annotations

Delay of conduction through the atrioventricular node, which is manifested as prolongation of the PR interval in the electrocardiogram (EKG). All atrial impulses reach the ventricles.

Identifier: HP:0011705
Parent terms: is a Atrioventricular block

Genes with this phenotype in their diseases (45):
- TLL1 (tolloid like 1): Atrial septal defect, ostium secundum type (ORPHA:99103, occasional); Atrial septal defect, ostium primum type (ORPHA:99106, frequent)
- KCNJ8 (potassium inwardly rectifying channel subfamily J member 8): Brugada syndrome (ORPHA:130, occasional)
- SCN3B (sodium voltage-gated channel beta subunit 3): Brugada syndrome (ORPHA:130, occasional)
- KCND3 (potassium voltage-gated channel subfamily D member 3): Brugada syndrome (ORPHA:130, occasional)
- CACNA2D1 (calcium voltage-gated channel auxiliary subunit alpha2delta 1): Brugada syndrome (ORPHA:130, occasional)
- KCNE3 (potassium voltage-gated channel subfamily E regulatory subunit 3): Brugada syndrome (ORPHA:130, occasional)
- CACNA1C (calcium voltage-gated channel subunit alpha1 C): Brugada syndrome (ORPHA:130, occasional)
- SCNN1A (sodium channel epithelial 1 subunit alpha): Brugada syndrome (ORPHA:130, occasional)
- NKX2-5 (NK2 homeobox 5): Atrial septal defect, ostium secundum type (ORPHA:99103, occasional)
- ACTC1 (actin alpha cardiac muscle 1): Atrial septal defect, ostium secundum type (ORPHA:99103, occasional)
- MYPN (myopalladin): MYPN-related myopathy (OMIM:617336, 1/4)
- PKP2 (plakophilin 2): Brugada syndrome (ORPHA:130, occasional)
- AKAP9 (A-kinase anchoring protein 9): Brugada syndrome (ORPHA:130, occasional)
- TBX20 (T-box transcription factor 20): Atrial septal defect, ostium secundum type (ORPHA:99103, occasional)
- GATA6 (GATA binding protein 6): Atrial septal defect, ostium secundum type (ORPHA:99103, occasional)
- GPD1L (glycerol-3-phosphate dehydrogenase 1 like): Brugada syndrome (ORPHA:130, occasional); Brugada syndrome 2 (OMIM:611777)
- SEMA3A (semaphorin 3A): Brugada syndrome (ORPHA:130, occasional)
- SCN5A (sodium voltage-gated channel alpha subunit 5): Brugada syndrome (ORPHA:130, occasional)
- EMD (emerin): dilated cardiomyopathy 3C (OMIM:301163, 4/4); Emery-Dreifuss muscular dystrophy 1, X-linked (OMIM:310300, 1/1)
- MYH6 (myosin heavy chain 6): Atrial septal defect, ostium secundum type (ORPHA:99103, occasional)
- DTNA (dystrobrevin alpha): left ventricular noncompaction 1 (OMIM:604169, 1/1)
- POPDC2 (popeye domain cAMP effector 2): Cardiac Conduction Disease with or without Dilated Cardiomyopathy 2 (OMIM:621367, 6/6)
- MYL4 (myosin light chain 4): atrial fibrillation, familial, 18 (OMIM:617280, 3/6)
- ABCC9 (ATP binding cassette subfamily C member 9): Brugada syndrome (ORPHA:130, occasional)
- SLMAP (sarcolemma associated protein): Brugada syndrome (ORPHA:130, occasional)
- TBX5 (T-box transcription factor 5): Holt-Oram syndrome (ORPHA:392, frequent); Holt-Oram syndrome (OMIM:142900, 2/2)
- DMPK (DM1 protein kinase): Congenital-onset Steinert myotonic dystrophy (ORPHA:589821, frequent); myotonic dystrophy type 1 (OMIM:160900)
- SCN2B (sodium voltage-gated channel beta subunit 2): Brugada syndrome (ORPHA:130, occasional)
- KCNE5 (potassium voltage-gated channel subfamily E regulatory subunit 5): Brugada syndrome (ORPHA:130, occasional)
- PSEN2 (presenilin 2): dilated cardiomyopathy 1V (OMIM:613697, 2/18)
- CACNB2 (calcium voltage-gated channel auxiliary subunit beta 2): Brugada syndrome (ORPHA:130, occasional)
- SCN1B (sodium voltage-gated channel beta subunit 1): Brugada syndrome (ORPHA:130, occasional)
- TRPM4 (transient receptor potential cation channel subfamily M member 4): Brugada syndrome (ORPHA:130, occasional)
- DOHH (deoxyhypusine hydroxylase): neurodevelopmental disorder with microcephaly, cerebral atrophy, and visual impairment (OMIM:620066, 1/5)
- MYBPC3 (myosin binding protein C3): hypertrophic cardiomyopathy 4 (OMIM:115197, 1/2)
- SCN10A (sodium voltage-gated channel alpha subunit 10): Brugada syndrome (ORPHA:130, occasional)
- LMNA (lamin A/C): Emery-Dreifuss muscular dystrophy 2, autosomal dominant (OMIM:181350, 1/1); dilated cardiomyopathy 1A (OMIM:115200, 1/40)
- CITED2 (Cbp/p300 interacting transactivator with ED-rich tail 2): Atrial septal defect, ostium secundum type (ORPHA:99103, occasional); Atrial septal defect, sinus venosus type (ORPHA:99105, occasional)
- HCN4 (hyperpolarization activated cyclic nucleotide gated potassium channel 4): Brugada syndrome (ORPHA:130, occasional); sick sinus syndrome 2, autosomal dominant (OMIM:163800, 1/1)
- KCNK3 (potassium two pore domain channel subfamily K member 3): pulmonary hypertension, primary, 4 (OMIM:615344, 1/9)
- RANGRF (RAN guanine nucleotide release factor): Brugada syndrome (ORPHA:130, occasional)
- GJA5 (gap junction protein alpha 5): atrial standstill 1 (OMIM:108770)
- GATA4 (GATA binding protein 4): Atrial septal defect, ostium secundum type (ORPHA:99103, occasional)
- PSEN1 (presenilin 1): dilated cardiomyopathy 1U (OMIM:613694, 1/3)
- CTNNA3 (catenin alpha 3): arrhythmogenic right ventricular dysplasia 13 (OMIM:615616, 1/5)
